Gene set: LARP7 human tf ARCHS4 coexpression
Species: Homo sapiens
Database: Enrichr library ARCHS4 TFs Coexp
Set type: genes whose expression correlates most with the named gene across public RNA-seq samples
Resource: http://amp.pharm.mssm.edu/archs4

Genes (299):
MRPL22 HAUS1 ABHD12B PHC1 NANOG RFC4 VASH2 SLIRP OIP5 RP11-701H24.9 TIMM13 RPA3 CRIP3 SFRP1 ROR1 SNRPB2 ACYP2 KIF20B NIFK GPR63 PRPF40A TMEM97 ZIC3 TPRKB ENY2
EPHA1 EIF1AX RBIS SINHCAF SALL4 NDUFB3 MRPL39 PTMA SNRPA1 PET100 TMA7 TCEAL8 CNIH4 UCMA RPS27L TAF9 RP11-240B13.2 CLSPN RAN DHX33 PCLAF H2AZ1 COA4 SMPDL3B RP11-43P5.1
NPM1 GCSH SSB HMGN3 PSMB6 UQCRH CNMD POU5F1B CEBPZ MAD2L1 DDX18 NDUFA13 NKX1-2 PTRH2 GJA1 TRAF4 ERVMER34-1 SUMO1 CHCHD1 C6orf132 EPHX3 MRPL20 ATP5MC1 COXFA4 RTRAF
UQCRB NDUFB4 RPL36AL SARNP LSMEM2 LSM3 SNRPD1 TXNDC17 MPHOSPH6 SLC7A3 TOMM7 RP11-175P19.2 GAR1 COX17 POLR3G SNRPG RPL39L NDUFB1 GPR85 C8orf88 CYCSP35 POLR2F TCF7L1 MND1 COX7A2
SGO1 SLC16A1 MRPL33 CKS1B MT-CO2 DPY30 RP4-613B23.5 VRTN RBX1 HESX1 CRIPTO PSMA2 CRYGEP APELA SNRPF CRIPTO3 OR7E12P MRPS21 TMA16 UBTFL9 RBPMS2 PPAT ATP5MK BEX3 RP11-133N21.7
NDUFC1 SNRPE TIMM17A RP11-640N20.6 SNRNP25 MRPL32 SNRPD2 NDUFA6 ZIC5 KLHDC7A KCNK15 TIMM8A RP11-196G11.1 LIN28A CTD-3131K8.1 SS18L2 MRPL13 ROMO1 HSPE1 BOLA2B USP44 MT-ATP8 CYP2S1 FZD7 NLGN4X
EEF1E1 TRIM71 TGIF1 MRPL36 CENPW MRPL50 L1TD1 NME1 SMIM26 RPS27A ANOS1 TRMT112 LYAR DEK GMNN FKBP3 RPS4Y1 PSMA3 BCDIN3D ZNF738 RPL35A OSTC SF3B6 CENPK RPS28
NDUFAF2 TCF15 GTF3C6 PDAP1 MALSU1 DCUN1D3 MRPS18C POMP TBCA ATP5ME HHLA1 MMACHC FOXH1 TMEM258 LSM6 RPF2 CDC26 TRMT10C ABRACL C13orf42 TIMM8B TOMM5 NUCKS1 JADE1 DSCC1
POLR2I MGST1 SEPHS1 CECR2 HELLS ATP5IF1 MANF RPL21 NDUFS5 ZNF281 SNRPD3 SET PUM3 DPPA4 NDUFB6 FAM133B UCHL3 SMIM30 RPL41 COA6 RP11-977G19.10 COX5B EMG1 EXOSC8 EIF2S2
COX6A1 NDUFA3 AC073055.2 SUMO2P1 ZIC2 COX7C TIMM10 ANKRD18CP PSMD7 SEM1 NR6A1 ADAMTS19 C11orf98 NDUFAF4 CDC25A PFDN4 JARID2 MRPS14 SNURF ATP5MF DNAJC19 HMGN5 UGP2 ESF1 SNRPN
MIS18A LSM5 SERF1B PSIP1 MAGOH SNRPC CTC-487M23.8 RPL22L1 GPATCH4 RPL23A C11orf58 KNOP1 UQCC2 BOLA3 NDUFC2-KCTD14 CYB5A CTBP2 CKS2 FOXD3 NDUFS6 KCNG3 CENPN UQCR10 HLA-DPB2 MRPL51
PSMA4 COX16 ZNF232 ZFP42 RAD51AP1 TAF4B PRDX1 RPP30 SFRP2 NCAPG2 GLB1L3 PPM1N PBDC1 SON CFAP95 SSBP1 SEMA6A GULP1 PDGFA NCALD CTD-2528L19.4 NOP10 TERF1 ATP5PF
